Poikiloderma of Kindler
Homo sapiens, DisGeNET, all sources

UMLS: C0406557
Class: Disease or Syndrome

Score 0.3 or more (1):
FERMT1

Score below 0.1, mostly text-mined (20):
ACTB FERMT2 FBLIM1 BMI1 CDK1 CDK2 CDKN2A COL7A1 KRT5 PLEK MAPK8 PXN RPE65 UVRAG XPC TP63 CKAP4 FERMT3 COMMD3-BMI1 H3P10
